# single stranded viral RNA replication via double stranded DNA intermediate

Organism: Homo sapiens
Source: Gene Ontology annotations
Aspect: biological process
Evidence codes: IDA direct assay

A viral genome replication where the template is single-stranded RNA (ssRNA), and which proceeds via a double stranded DNA (dsDNA) intermediate molecule. Viral genomic RNA is first reverse transcribed into dsDNA, which integrates into the host chromosomal DNA, where it is transcribed by host RNA polymerase II.

Genes annotated directly (1):
- SMARCB1 (SWI/SNF related BAF chromatin remodeling complex subunit B1): acts upstream of or within, IDA PMID:14963118

Identifier: GO:0039692
Synonyms: retroviral genome replication
Parent terms: is a viral RNA genome replication
